Transcription factor: SNAPC2 (small nuclear RNA activating complex polypeptide 2)
Species: Homo sapiens
Database: ChEA3 tissue library, skin
Content: genes co-expressed with the factor in samples of this tissue

Co-expressed genes (300):
BAX, HSF1, UBTD1, SLC52A2, HOMER3, GNB2, COPE, KLF16, GPX1, TPD52L2, PPP1R14B, B4GALT2, FKBP8, ZNF787, ELK1, IMPDH1, MAF1, STUB1, TSSC4, MZT2B, SUMO3, PPDPF, ZNF205, ARHGDIA, MYDGF,
NSMF, NELFB, AKT1S1, TRAF7, DOHH, TSPAN17, SGTA, YKT6, ZNF358, CCDC124, RBM42, ZNF653, ZBTB45, RAB1B, PFN1, RAB5C, MAP2K2, SLC2A4RG, MRPL12, TMUB1, IRAK1, SORBS3, SHKBP1, MGAT4B, KCTD17,
TADA3, ADRM1, URM1, TLE5, MLF2, NFKBIL1, ZNF777, CTDNEP1, STX5, PTPA, SHARPIN, FPGS, EVI5L, RIC8A, CHMP1A, SCAF1, TMEM250, LRFN4, GFER, GTPBP6, C1orf122, GRINA, DRAP1, CORO1B, TMED9,
GPR137, GSK3A, PGLS, SCAND1, TMEM184B, RALY, CAPNS1, UBE2M, HSPBP1, SZRD1, TSSK6, POLDIP2, TRMT61A, TNFRSF12A, ARL6IP4, BAD, CHPF, TSC22D4, RFNG, STARD3, SCYL1, WIZ, CD151, PDAP1, RPS6KA4,
TFE3, VPS37C, CHLSN, PGAP6, LRRC73, SLC25A39, CCDC106, SLC75A1, SLC25A6, LMAN2, MVB12A, AKT1, AP2S1, SIRT6, R3HDM4, UBE2J2, TSR3, PEX10, FAM174C, RAD23A, TWF2, SDHAF1, UBALD1, MRPS34, EPN1,
UBXN6, TRIP6, KLC2, ISOC2, PRR7, G6PD, ZNF865, RPS2P5, SRM, PTGES2, GPAA1, CDK16, TAX1BP3, ATAD3A, CIZ1, PPP4C, CSNK1G2, STK11, TMEM129, INTS5, VASP, RRAS, DDA1, SLC39A3, RNF126,
SIGMAR1, INO80E, BTBD2, EMD, ZNF524, TSEN34, TAF6, MRPL41, TNIP2, SSBP4, DLST, RP11-343C2.11, BCL2L1, GET3, CCDC61, MRPL4, SENP3, FBXW5, ENTPD6, ZNF837, POLR2E, CDC42EP5, GTF2H4, ABHD16B, ADISSP,
NADK, SSNA1, PRELID1, AP1S1, CCNQ, SLC33A2, TRABD, MID1IP1, METTL26, ECI1, DAPK3, MPDU1, AP2A1, C11orf68, ZMYND19, GIPC1, SLC25A1, NUCB1, RPS19BP1, HGS, RAB35, YDJC, ZC3H3, SDF4, PNPLA6,
NT5C, APH1A, PPP1R35, TRAPPC1, PLCD3, FASTK, RELA, CHCHD10, CDC42EP1, WDR18, SDF2L1, MAPKAPK2, ENTREP3, PIK3R2, RPL28, CDC34, GMEB2, CDC37, CTU2, RELL2, DVL1, RNF167, FAM89B, TCEA2, SHC1,
TMEM256-PLSCR3, KLHL17, STRN4, PANX2, TUSC2, MRPL38, PHLDA3, AAMP, ENDOG, ATXN7L3, NICOL1, DGKZ, CLPTM1L, OVCA2, RABL6, ZDHHC1, ERF, TSPAN4, LMF2, CFL1, REXO1, IKBKG, TRIR, PSKH1, TMEM115,
NCLN, DDRGK1, CCDC85B, CALM3, TP53I13, PIN1, PPP1R18, ARFIP2, RAB11B, NUBP2, XAB2, SHISA4, THAP4, SF3A2, MLST8, METRN, NUDT16L1, POMGNT1, CCM2, GPS1, BSG, GNAI2, MYPOP, TSPO, MARK4,
MAP7D1, SHISA5, PPP6R1, FSTL3, TBCB, ZYX, ARAF, RBCK1, P4HB, ZNF598, FXR2, ATP6V0C, RPS16, GRN, AGPAT2, ARRDC1, LYPLA2, CHTF8, CENPB, MPG, YIF1A, SART1, KEAP1, STK25, FDX2
